# multiple mitochondrial dysfunctions syndrome 9B

Organism: Xenopus tropicalis
Source: Alliance of Genome Resources disease annotations
Evidence codes: IEA electronic annotation

A multiple mitochondrial dysfunctions syndrome characterized by optic atrophy and/or auditory neuropathy variably associated with developmental delay or regression, global hypotonia, pyramidal and cerebellar signs, and seizures that has material basis in homozygous or compound heterozygous mutation in the FDXR gene on chromosome 17q25.

Associated genes (1):
- fdxr (ferredoxin reductase): implicated via orthology, IEA based on FDXR (Hsa)

Identifier: DOID:0070736
Synonyms: FDXR-RELATED OPTIC ATROPHY MITOCHONDRIAL DYSFUNCTION SYNDROME; MMDS9B
Parent terms: is a autosomal recessive disease; is a multiple mitochondrial dysfunctions syndrome
